Organism: Homo sapiens
Source: KEA3, STRING library
Content: functional partners from STRING

Associated proteins (1319):
RGS4, PPP2R3C, MAPK3, DAB2, PLCB2, INPP5E, LINGO1, LEFTY2, CD14, MOG, UGP2, TRAF3, GLUL, KDM6A, CAPN14, MYSM1, RIPK4, TLR8, RAP2B, DNTT, CAPN5, PIM2, PLAGL2, FMNL1, INHBB,
STAT1, MAP2K7, NOX1, H3-7, SHANK2, ZNF622, RPS6KB1, IRAK4, OR2L13, SH3BP5, SUMO1, TRAF2, CRADD, IRAK1, CDC34, PTPN23, PTGS2, ATXN2L, DUSP6, ZNF711, PRKCQ, PRKCD, NKPD1, UBE2U, FYRD1,
TFRC, DSTYK, RAD21L1, CD274, APP, BRD3, SPG7, UBE2S, ABCG1, RAB12, BECN1, FKBP7, DVL1, IRS4, CPLANE2, OTUD7B, RNF7, IFNAR1, BMP8A, RASAL2, AXIN2, GOPC, PPL, PTPN18, RGS16,
BOLA2, ZNF536, WAS, CRK, MSTN, PTPN20, DOK3, DIRAS2, BIRC2, TNFSF11, HGS, PPP6C, CAPN2, PTPRE, SYNJ1, ZNF44, DOK4, MAPK4, BMP6, DVL3, BNIP3L, FOXS1, ANKLE1, PPP2R5C, PIK3C2B,
UCK2, CASP14, IRF7, CNGA3, PDZK1, PKN3, ABCA1, SP140, REL, STAT3, CYTIP, IGFBP7, KDM6B, PTPN1, TMEM115, MAGI3, RPUSD4, SLC9C2, NDUFA13, UAP1L1, MYO3B, GPX7, DERL3, EPS15, PARK7,
CSNK1A1, GDF9, PRKCZ, DNAJC27, ARF3, PAK3, NME8, APAF1, KHDRBS3, RAPGEF1, RHOBTB1, TLR3, ANKRA2, TRIM27, DIRAS1, GRIP1, IL2, IFNA21, CDK1, NKX1-2, SHANK1, TRAP1, DUSP1, LEF1, PLCB4,
ATG5, DDX3X, HSH2D, CTSD, ATAD2B, ARL14, MAP2K1, PASK, RAB42, BST2, PRAME, CCAR1, AR, CAT, PPP3CC, TRIB2, PIGA, MX1, PSMC3, MYC, CSNK2B, SYNJ2, RALB, EIF4G1, PPM1N,
LARP4, XAF1, ARL13B, HSP90B1, CAPN3, ILK, SAMHD1, BIRC8, CBLB, NLRC4, LLGL2, CHUK, CCL5, GDF1, DECR1, AZI2, UBE2E3, TGFB3, ENDOG, TOLLIP, MAP2K3, PTPRU, UBE2Z, TNFRSF10D, PRKAR2A,
NPLOC4, UBE2W, FOS, BPHL, MYOF, FOXA2, TAB3, CHKA, NDUFA12, IL1B, TSSK6, PTPRN2, COLGALT1, FKBP10, NLRX1, TNFRSF25, ZNF629, RIT1, RNPEPL1, LTA4H, HSPA5, CHEK1, PANX1, SHC1, RERGL,
PLCB1, PPM1D, NOTCH1, TNFRSF10C, KHDRBS2, ANKRD44, MIB2, RGS5, LEFTY1, JUP, BIRC5, MAP3K13, SMPD1, GLUD1, DENR, ATF6, PPARD, ARL4A, XIAP, UBB, TBKBP1, DVL2, CCL3, MYD88, NKAP,
MAP4K4, TNIP3, FKBP11, BID, BRD2, NSMAF, TMED4, TFEB, RHOA, RFFL, CASP3, IRS2, CAPN8, INS, EIF3I, HSP90AB1, GPT, GAK, PPIA, HSPA2, LGALS9, NLRP1, MIB1, MAP1LC3A, PPM1F,
RAD51B, GZMM, ULK1, TRIB3, PTPN14, BIRC6, SLC33A2, RALA, GABARAPL2, IFNG, PKN1, PI4KA, SLC11A2, PTPN13, CBLC, RELA, NDUFS5, TRRAP, DIRAS3, NODAL, PIK3CD, BPTF, ABI1, CASP2, MAP1LC3B,
CCNB1, UBE2E2, MED23, CASP7, ITPKA, PPP2R3B, SHARPIN, ITGAX, TRIM23, ZFYVE1, IL1R1, FLII, NLRP3, PTPN21, RAC2, INPP5B, ITSN2, ANKDD1B, RAB4A, NBR1, AIM2, RIGI, DOK1, RIPK2, HSPA1L,
TRAF6, ARPC5L, ATE1, BMP3, UBE2G1, LNX2, MAPK12, TNFSF12, NDUFA9, IFNA2, IRF5, TUBGCP2, PIK3C3, RGS20, ATG101, ARL10, UBE2D3, GATA2, KAT2B, MPDZ, PIK3C2A, RTL10, DEDD2, ALG1L2, USP48,
RBCK1, CASP6, NRAS, PPM1A, CAPN12, ARL3, PIK3CA, RAB25, PKLR, ACTG1, ARL1, FKBP5, ARL16, SOD2, MAP3K15, ARL8A, MOSPD3, IFNB1, PLCD3, RGS8, SH3PXD2B, CASK, TNS1, DUSP12, SLC25A5,
RNASEL, AMH, PAIP1, STYXL1, TNKS2, ILKAP, PIAS4, FRAT2, PELI3, PRKAA2, PTPRQ, BCL2L1, TRIM69, REM2, FIS1, ATG16L1, FOXP3, SUZ12, USP2, MRPL16, LY96, MAVS, IL2RB, GDF6, CTTN,
NFKB1, RGS3, CD40LG, RGS7, CTSB, SASH1, RPS27A, TLR7, RAD51, RAB11B, OTUB2, SP140L, UBC, CAPN10, TRAF5, FGFR4, RAP1B, ZFYVE19, OTUB1, RNF31, H2AC18, ARHGAP27, PTPRH, PKN2, VDAC1,
HSP90AA1, USP18, A1BG-AS1, NEDD8, EIF4EBP2, TRIM25, ALB, RGS2, N4BP1, PTPN12, RHOC, UBE2D4, TSSK2, TRPM7, KEAP1, ANXA1, AMBRA1, UBE2C, PRKN, NFKBIZ, ZFAND5, NTF4, TOP1, KIAA1614, CHKB,
IFIT1, FAF1, CXCL8, PLCH1, GRID2IP, ATR, RRAS, PI4KB, USP28, FOXA3, REM1, IRF9, RNF125, CAPN9, ITPKB, CFL1, ERC1, EP300, OPTN, CSF2, MAPK6, BMP10, DDIT3, KIF5B, CD4,
OTULIN, PLCL2, MFSD1, IKBIP, CARD6, SULT2B1, ARL17B, NUMBL, MAPK14, PGLYRP1, TRIM38, TNFRSF17, GUK1, PYCARD, ASB7, PARD6B, SPRED2, VDAC2, EFNB1, CLIP3, CXCL11, TNFSF13B, RELB, RFK, MTOR,
NOTCH3, FKBP1C, IRF3, RAB4B, IL10, TJP2, CAPN7, CXCL10, THAP1, FRAT1, IGHV3-43D, PLCE1, CUL3, RAP2A, ATG4D, LACRT, FGF3, XRCC3, USP32, USP4, IL4, TRIB1, TNFSF14, BAG5, PARD3,
MAPK15, CAPN1, RPGR, NDUFA11, ISG15, HSPBP1, NHERF2, DIABLO, URGCP, EGR1, UBE2N, GZMB, TRAF4, TOMM20, RAB2A, GPX4, OCRL, NTAN1, CAP1, PRKAA1, BTRC, BNIP3, NADK, TSSK1B, ZNF7,
SHC3, COX4I1, MAPK9, RASD1, H2AC20, RGS18, ACIN1, MAP3K14, TRADD, SEC23A, GATA3, ANKEF1, EARS2, STING1, CCDC50, SPNS3, SARM1, ARL15, LGALS9B, STK40, MKKS, FKBP2, GRAMD4, ZNF501, GSK3A,
PRKCA, NOD2, CIITA, CYCS, TJP1, CISH, CFL2, DTX1, RHOBTB3, LTBR, RAC3, FAS, FRS3, SAMSN1, CARM1, UBE2B, WDTC1, SLC11A1, PTPN7, UBE2D1, TCF7, ANK1, LRIT1, RASL10A, DFFB,
DHX58, MAP3K3, EFNA4, VEGFA, RGS6, UBE2D2, PTPRG, CCL4, SQSTM1, DMC1, ATM, BIRC3, RND3, PPM1K, CARD10, ANXA5, BUB1B-PAK6, DOK2, RAB39A, HIF1A, AK2, MALT1, NEDD4, CDC25B, SAMD5,
DOK6, MAPK1, NFKBIB, GRAP, VAV2, CDC37, EYS, STAT2, DUSP5, HTRA2, RGS21, SMARCE1, RHOU, FAM174C, DERL2, ATN1, GYS2, WDR38, BCL3, EIF2S1, SDR39U1, ATG10, HERC2, FKBP6, MLKL,
PLCB3, PARP16, PRKAR1B, PARD3B, IFIH1, BOLA2B, ARL5B, PHF20, VAPB, VPS35, CXCL1, UNC93B1, PELI1, PTPN11, ANKRD17, PTPA, RASL10B, WWP1, ABI2, JUN, SH2D1B, CTNNB1, AP1M2, YWHAG, NEUROG3,
RFXANK, EFNB2, APC, HMOX1, XBP1, ZNF707, UBE2L6, WDR64, MAP4K2, INPPL1, PAK4, CASQ2, PPP5D1P, MAP2K4, PTPN5, GAPDH, MEFV, TGFB2, ITCH, RHOT2, OTUD1, MYH11, TSSK4, BAX, FASLG,
DOK7, TSSK3, RGS10, PTPRF, RBM41, CD300C, TGFB1, RGS9, PPP2R5A, WHRN, GUSB, ALG1L1P, PTPRA, SHC2, EDA, SRF, BCL2A1, FKBP15, PAK5, ERLEC1, CDC42, NUDT9, HACE1, MAP3K11, IL16,
TLR10, FKBP1B, STAT5A, IRS1, DLG5, SEC23B, GEM, VAPA, PLEK, GDF10, CYLD, RHOG, MAP3K7, RGS11, CERS1, RND2, IREB2, FRS2, FKBP1A, LTA, PPP2CA, SOD1, APOBEC3G, IFNL1, BMP15,
TP53, STAT5B, SIL1, IGDCC3, TMC8, RGS19, CAPN11, SH3PXD2A, TNFAIP3, ALG11, UBR2, TRIM21, WASL, PDP2, TAB1, CBL, H2AX, SYNJ2BP, PIK3CB, RERG, BHLHE41, MAP3K12, MCL1, NSF, UBE2R2,
PARD6A, CGAS, TRPA1, UBA52, CCND1, FMN1, UAP1, MSMO1, MELK, CLIP4, STAMBPL1, DFFA, PTPRM, STXBP6, UBE2K, RRAS2, PTPRD, BAG3, AXIN1, DNAJC6, LONRF2, ANKRD60, INPP5K, SOCS1, RHOH,
STXBP5, STAT4, NFKBIA, GRIP2, CUL1, TRPC4AP, EGFLAM, PDZD7, DAB2IP, HSPB1, RHBDL3, PLCD4, MAP3K6, STAMBP, ANKHD1, AIFM1, RASD2, GDF2, KIF16B, DNM1L, BCL2L2, PTPN9, ANKRD53, PLCG1, PRKCI,
STOML1, PPM1E, INPP5D, ANKDD1A, ZYX, SLC49A4, OTUD5, PPEF2, FKBP14, UBE2O, ITPKC, NAIP, PYGL, PRKDC, PLCH2, USP21, PPP5C, CASP8, EFNB3, ARL6, KIDINS220, LRGUK, FKBP8, IGF2, PKM,
HSPG2, PRKCE, MAPK7, RAD51D, IKBKE, ATG14, TAMALIN, IGLL5, ARL17A, ZBTB4, FOXO1, RNF11, PTPRS, DICER1, UCK1, SKP1, RAP1A, ITGAM, MFF, NASP, BIRC7, THSD4, CCR5, PTEN, CARD11,
TNFRSF10B, TNFRSF13C, INHBE, STAT6, GADD45B, SPHK1, GDF7, EDAR, PIK3IP1, APEH, PPP3CB, BDNF, PTPN2, RPL10L, PTPRJ, LRRK2, FKBP4, FKBP3, PPM1B, MYL6B, PIK3R4, TNIP2, PDZD11, MAP3K5, STK11,
PDCD1LG2, APCDD1, RHOT1, TNFRSF8, PPEF1, HSPB2, PELI2, TAB2, KRAS, EIF4E, MAP2K2, MAPK13, IGHV4-38-2, SGK3, CUL2, PDZD2, RABL2A, SPATA2, PLCD1, RPL10, ETNK1, TNF, SHC4, RAP2C, GDF5,
SIAH2, BMP5, UBE2V1, HSPA1A, TANK, PPP3CA, ANK3, NRIP1, CDKN1B, TAF7L, PRKD1, PARP1, EIF4G3, FOXA1, CSF1, PIM1, IGHV3-11, GDF15, MGST1, HDAC1, TRIM29, PDPK1, VAV3, JARID2, RNF135,
TNFRSF4, PTPRN, MRAS, PLCG2, NFKBIE, NGF, TAF7, IDO1, PPID, PTPRB, PDPN, CD40, HUNK, MAPK8, RASL11A, ICAM1, TLR9, PPP2R5D, CARD8, CCL2, TRAF7, CASP10, INS-IGF2, PIDD1, FKBP9,
LIG4, PPP2R3A, GDF11, ANGPTL8, SPNS1, PTPRK, RB1CC1, TNFSF10, CDC20, RAG1, PATJ, PTPRZ1, CASKIN2, MLF1, PIK3CG, SIRT2, SKP2, PTK2, RHEB, AKT1, PAK2, ATG3, PPP2R5E, SOCS3, TLR6,
IL18, RBX1, NOD1, RRAD, IRF1, YWHAE, RNF216, APC2, RESP18, LGALS9C, EFNA1, TLR4, PAG1, TBK1, BAD, TUBE1, PPP2R5B, PHLPP2, BRD4, KIF14, ARF6, MAP2K5, PRKCH, BMP8B, PPM1L,
BMP4, HSPA8, TICAM2, CSHL1, VPREB1, USP19, SMPD3, SMG1, IGF1, ANKRD61, TNFRSF12A, KCNJ6, RIT2, G3BP1, CD28, IKBKB, DAXX, PPTC7, RAD51C, PTPN3, DERL1, MAP3K1, RHOQ, GSK3B, UBE2J1,
RGS1, ERN1, NEURL1, USP15, INHBC, CASP1, HRAS, CREBBP, USP7, ITSN1, YWHAZ, HMGB1, SLC33A1, UCKL1, PMAIP1, TP53RK, RHOV, NHERF1, PLCL1, PIM3, ESR1, RAB7A, MOSPD1, INPP5J, FLT1,
TIRAP, GPN2, MDM2, HDAC7, OAS1, RGS13, FN1, IFNA17, RHOB, MAPK11, BRDT, ARL4C, FGFR3, PPP1CC, TNIP1, IRAK2, IGHV3-15, CLEC7A, MAPKAPK2, OS9, MFN1, RHEBL1, KANK2, RNF41, RAB39B,
PTPRC, FTH1, EGFR, DDX41, ARPIN, TAX1BP1, BAK1, HSPA4, ARF4, RHOD, HPGDS, VDAC3, TLR5, CDC25A, BMP7, PTPRT, BCL2L11, ARL8B, DSTN, UBE3A, TNFRSF1A, MADD, ZNF569, UBR5, TNFRSF1B,
TIMM50, HSPA9, PPP1CA, CAPN15, PPP4C, BMP2, SPSB1, TRAPPC12, ETNK2, CRKL, UBE2T, RAB11A, LUC7L, PP2D1, NFKB2, SPNS2, UBE2E1, BAZ2B, EFNA5, PTPN22, TNFRSF21, CASP5, PTPN6, RPTOR, INHA,
CASP4, ADGB, PLCZ1, YWHAB, INHBA, PPP1CB, RASL11B, PINK1, EFNA2, HELZ2, ARL4D, NUMB, ALG1, EFNA3, EIF4G2, GSDMD, ERAS, RASL12, LRIT3, EGLN3, ATG7, ALG2, PAK1, NLRP12, BCL10,
RAC1, NLRC5, PTPRO, ABI3, JUNB, NEURL1B, ZC3H12A, UBE2I, RGS12, CDKN3, YWHAH, SASH3, FADD, SIRT1, RABGEF1, SQLE, ZRANB1, UBE2A, USH1C, FRMPD2, ZBP1, AASDHPPT, NHERF4, BMF, PPM1G,
IL6, BAZ2A, SNRPD3, CIRBP, EGF, TLR1, NIM1K, ADAM17, YWHAQ, PPP2CB, GDF3, CD80, KCNJ11, SH2D1A, RAB2B, GRAP2, CSF1R, RIPK3, PTPRR, ZNF436, PARD6G, SP100, NCBP1, LNX1, TNFRSF10A,
GRB2, TNKS, ANKRD45, USP11, RHOJ, RAB7B, SPHK2, CYBB, RGS14, RAD21, TLR2, IKBKG, UBR1, RABL2B, PPIF, MAP3K8, YOD1, RHOBTB2, ATF3, CDKN2A, AIF1, DUSP3, KCNQ1, PCSK1, DOK5,
RAB14, AATF, TICAM1, RAB5A, ANKAR, PIK3C2G, GYS1, POTEF, BBC3, CASP9, CFLAR, ARL11, RACK1, HDAC6, ATG12, VAV1, PTPN4, RGS17, ARL5A, EIF2AK2, ARL5C, PGAM5, IL33, SPAG1, LLGL1,
CAPN13, ANKRD65, GRAPL, TRAF1, UBE2L3, IFT43, GABARAPL1, BCL6, TRIM56, KHDRBS1, RND1, COPS5, EZH2, BCKDHA, BAG4, ANK2, CTLA4, INF2, IL17A, UBD, SFN, SLC7A11, CAV1, ARL9, ARF1,
MAP2K6, NTF3, MAPRE2, STXBP5L, VASP, ACTB, ATXN2, FOXO3, CARD19, BRCA1, STK38L, ARF5, PDP1, RHOF, CAPN6, AGRN, CD59, TMEM9B, NOG

Kinase: RIPK1 (receptor interacting serine/threonine kinase 1)
